Gene list: positive regulation of cellular process
Species: Homo sapiens
Database: Harmonizome dataset GO Biological Process Annotations 2025
Description: Any process that activates or increases the frequency, rate or extent of a cellular process, any of those that are carried out at the cellular level, but are not necessarily restricted to a single cell. For example, cell communication occurs among more than one cell, but occurs at the cellular level. (Gene Ontology, GO_0048522)
Link: http://amigo.geneontology.org/amigo/term/GO:0048522
Set type: biological process
Association: gene-biological process associations from curated gene annotations
Measurement: association by literature curation

Genes (623):
CDC42, SPHK1, RARA, CSNK2A2, NKX2-6, PARD3, EGR2, CITED2, THBS1, CDH15, KLHL22, DYNAP, TMEM102, CSF2, TIMP1, KDR, TRIM32, TCIRG1, PHIP, AQP11, ITGAV, CCL14, RYR2, SMARCA2, FBXO5,
MEIS2, TIAM1, IL12A, CSF3R, CNOT6, CDCA7L, PROX1, ACTL6A, RAD23A, NOX1, FGF18, ANKRD17, FGF23, FLT1, GLP2R, KMT2D, EPX, DUSP28, AZU1, SPDYA, H3-5, IL6, SPOCK2, SHH, IL13RA2,
HTATIP2, DERL2, SOX4, BICRA, DYNC1H1, TPD52, LIF, KIF20B, FGFR1, ISL1, MTPN, FTMT, CR1, AKT2, FGF10, C1D, DNPH1, PKHD1, CDKN2AIP, PRKAA2, RPS6KA1, TCF7L1, TJP1, TFE3, EXOSC2,
BCL7B, SLC35F6, NID1, PGF, IGF1R, KIT, MYRF, MEIS3, SAA2, ZFP36, CLCF1, PDGFC, PRC1, FGFR3, GDNF, PHF10, GAREM1, IL11RA, NTRK2, ADAM10, CRLF2, TIPIN, IRS2, SS18, EIF4G1,
LGMN, REG1B, ACER3, PTK6, ARMC12, TBC1D8, SCX, DLX2, S100B, YAP1, GID8, VEGFC, CTSH, ABI3, CAV1, MVD, MARCHF7, FGF4, OSR2, BRD7, TBX1, HEMK2, CIB1, HAS2, METAP1,
SERTAD1, PRR5, FGF13, PTPN6, FASTKD4, DUOX2, TNFRSF1B, CTF1, MEIS1, INSR, RNF187, PRKD2, ARG2, TMEM250, EPCAM, VIPR1, CDK4, CHP2, MAPKAP1, SLC25A33, FOXM1, GLI1, TGFB2, IL12RB1, DPF3,
LRP5, ZFP36L1, APP, LPL, YPEL3, CXCL5, MAPT, PHPT1, EPGN, CCR7, CNOT8, SHANK2, IRS1, IL2, ACTL6B, MAZ, DDRGK1, FXN, TNFSF4, SLAMF1, PGAP1, MDM2, RPTOR, PLIN5, TGM1,
MYC, PDGFD, TBX3, OSMR, HTR1A, C1QBP, IL9, CDC25B, CHRFAM7A, COPS9, RICTOR, HDAC4, FGF19, CDK18, IL15, MTLN, EPHA4, REG3A, TGFA, GHR, REST, SCAND3, DLX1, TAF9B, LIFR,
HPN, CCAR1, PLA2G10, TAL1, LAMC1, IGF1, SUPV3L1, TSLIG3B, DUOX1, MAGEA4, IL21, MFSD2A, INS, SPAM1, CCN4, IL5RA, GNAI2, ESM1, ADRA1D, IKBKE, STAMBP, EDN3, HDAC1, TSPYL5, NRG1,
MAPK8, S1PR2, PPP3CA, NTRK3, HDGFL2, TEAD1, DDX49, CCPG1, ZNF639, FGF22, TSHR, CLDN5, PTN, TNXB, S100A9, SFRP2, MARK4, EGF, FGF9, CCDC117, CHEK1, IL7, EXOSC9, C3, S1PR3,
CAVIN1, CCL19, EEF1E1, IL11, ACSL4, TWIST1, DPP4, MTOR, SAPCD2, PTGFR, CCN5, FGFR2, HRAS, FGF21, PRKCA, PDGFRB, BNC1, PTK2B, CD47, LILRA5, AREG, LOC102724023, PPP1R13L, CXCR2, DLL1,
GHRH, CNBP, FGFR4, BICRAL, REXO2, CSF3, POTEF, RAB25, COX17, RPS6, MZB1, NTRK1, CCN2, ITGAX, LEPROT, SIRPG, TGFBR2, NUMA1, EREG, EPHA1, CGAS, PRAME, RPS9, RPS15A, FGF6,
PRKAA1, CSF1R, RPL23, NCMAP, AIF1, MMP14, RTKN2, SLC44A4, CEP43, CEP131, STX3, BAMBI, INSM1, CST7, PABIR1, REG1A, TSPAN31, CAPN1, NKX2-5, MST1R, GREM1, TSC22D1, ITGB1BP1, SLC25A5, NEUROD4,
RPS4X, SIRT1, BRD9, AKAP6, TRIM21, FER, WNT2, IL6ST, ADRA2A, GAB2, BMP5, IL1B, FLT3LG, ARID2, MAPK15, CCKBR, TENM4, CHGA, PRLR, RARG, DNAJA2, KDM4C, FKBP1B, VEGFA, PLA2G1B,
SOX9, NRDC, BCL7C, PDCD10, CSPP1, ZC3H12A, SMARCC2, HSP90AB1, IER5, CACUL1, IL3RA, EAPP, PRTN3, ZNF703, ASH2L, SPAG5, ADAM8, RPRD1B, POFUT2, SMARCB1, WWTR1, CD86, C6orf89, CALR, LACRT,
NCCRP1, KIF14, TP53, RPS6KA3, POU3F2, FGF5, RELA, MDK, IBSP, RNF10, IGF2, NUPR1, TRPM4, VHL, PDGFB, FGF3, SMARCC1, TNFRSF11A, ATM, BMP6, CXCL12, CLEC7A, FGF20, GRN, POU4F2,
GDF9, AMOTL2, P4HB, SMARCA4, NANOGP8, PITX2, PA2G4, NACC1, CNTFR, LAMA2, HBEGF, CFAP20, ARID1A, CNOT6L, NPM1, PTHLH, UFL1, ARID1B, IL3, BCAR3, TPPP, CCL21, BMP2, TNF, CRIPTO3,
B2M, TFAP2B, CNOT7, S100A8, AKR1C3, DPF1, KIR2DL4, TGFB3, NFKB1, CAPNS1, LILRA2, EDN1, XBP1, TGM2, CCDC25, IL34, FLT3, SLC6A6, NEUROD1, MLC1, PTK2, LYN, FLT4, CSNK2A3, SMARCD2,
CRLF1, HOXC10, KITLG, THPO, NOP2, CHRD, APOB, ERBB4, BLOC1S2, EPOR, EIF4G2, RIPK1, TPM1, PKP3, FOSL1, TNFSF13, POU3F3, SDCBP, NEDD9, IFNG, TGFB1, ZPR1, NAP1L1, TSLIG3A, CCN3,
HILPDA, SIRT2, CSF2RA, LAMA1, SHC1, TGFBR1, FGF8, FGF7, SFRP1, HCLS1, AKT1, HTN1, ADGRG1, H3-3B, CEACAM6, ZFHX3, BIRC5, HCK, INO80, CAPN10, LRRK2, HES5, CXCL16, STX4, SRPK2,
HMGN5, DBF4B, WNT3A, HCFC1, MLXIPL, EGR4, EDN2, EMP2, CRKL, MSX1, PRMT1, MATK, MLST8, TTK, RHOG, PSMD10, ECHDC3, GRK5, CX3CL1, PTEN, FRMD5, QKI, FZR1, DHX36, CUL3,
ZNF268, CPAMD8, IL12B, FN1, FGF16, IL12RB2, LEF1, FGF17, DHPS, PRSS2, SRF, MAP3K20, LRP6, EPB41L4B, IL7R, WNT1, CDC7, BNIP3, PDGFRA, KRT6A, PTPRJ, DDX3X, HDGF, SSR1, CDK2,
NCBP1, TNFSF18, CXCR3, F2R, CSF1, ZNF16, GPER1, MORC3, CLEC11A, CCM2, IL4, CSRP3, BMP4, SINHCAF, EFNB2, C1QTNF8, NTN1, EGFR, HLA-G, GSK3B, CRK, TSLP, VSTM2A, PRDX3, SERPINB3,
HDAC2, CTNNB1, SMARCD3, TNFRSF18, ERBB2, DICER1, BRAT1, EXOSC4, CCND2, GCNT2, LGI1, NTF3, LMNB2, LAMB1, PKN1, IL6R, PDF, BTC, FSHB, BCL7A, EZH2, SMARCD1, DUOXA2, SMARCE1, IL23R,
RHOD, AKR1C2, GHRHR, PDGFA, ACER2, CCL5, FCGR2B, LAMC2, ADAM17, CCN6, HTR2B, PBRM1, REG3G, NOTCH1, NAMPT, SERPINF2, IL31RA, FOLR2, BCL2, NKX3-1, DSG2, FUT7, FGF1
